Organism: Homo sapiens
Source: DSigDB
Evidence: Therapeutic Target Database

Inhibitor (4):
CA1 CA2 CA9 STS

Compound: Emate compound
